# dibasic protein processing

Organism: Macaca mulatta
Source: Gene Ontology annotations
Aspect: biological process
Evidence codes: IEA electronic annotation

Any protein processing achieved by the cleavage of a peptide bond after two basic amino acids within a protein.

Genes annotated directly (1):
- FURIN (furin, paired basic amino acid cleaving enzyme): involved in, IEA

Identifier: GO:0090472
Parent terms: is a protein processing
